Set: GOBP_POSITIVE_REGULATION_OF_FERROPTOSIS
Species: Mus musculus
Database: MSigDB 2026.2.Mm, GO biological process
Description: positive regulation of ferroptosis
Exact source: GO:0160020

Members (10):
Pck2, Hdac3, Prkcb, Lamp2, Hspa8, Smurf2, Kctd10, Acsl4, Dhcr7, Tmem164
